GO term: positive regulation of retinal ganglion cell axon guidance
Species: Sus scrofa
Database: Gene Ontology annotations
Description: Any process that activates or increases the frequency, rate or extent of retinal ganglion cell axon guidance.
Identifier: GO:1902336
Synonyms: positive regulation of retinal ganglion cell axon pathfinding; up regulation of retinal ganglion cell axon guidance; up regulation of retinal ganglion cell axon pathfinding; up-regulation of retinal ganglion cell axon guidance; up-regulation of retinal ganglion cell axon pathfinding; upregulation of retinal ganglion cell axon guidance
Parent terms: is a regulation of retinal ganglion cell axon guidance; is a positive regulation of axon guidance
Regulates: positively regulates retinal ganglion cell axon guidance
Aspect: biological process
Evidence codes: IEA electronic annotation

Genes annotated directly (1):
- ATOH7 (atonal bHLH transcription factor 7): involved in, IEA
